abnormal sebocyte morphology
Mus musculus, Mouse Genome Informatics, Mammalian Phenotype annotations of single-gene genotypes

any structural anomaly of the highly specialized, sebum-producing epithelial cells of the sebaceous glands that release their content by rupture of the cell membrane and cellular degradation (holocrine secretion); these cells are most commonly found in the skin in association with hair follicles (forming the pilosebaceous unit), where they arise from hair follicle keratinocytes, but there are also sebaceous glands not associated with a hair follicle; the latter have special functions as secretion of pheromones or corneal protection

Identifier: MP:0013375
Synonyms: abnormal acinar cell of sebaceous gland morphology; abnormal sebaceous epithelial cell morphology
Parent terms: is a abnormal sebaceous gland morphology
Child terms with annotated genes: abnormal sebocyte differentiation (2); abnormal sebocyte number (4)

Genes whose perturbation gives this phenotype (5):
- Krt10 (keratin 10): Krt10<tm2Tmm>/Krt10<tm2Tmm> PMID:15679119
- Awat2 (acyl-CoA wax alcohol acyltransferase 2): Awat2<tm1.2Golc>/Awat2<tm1.2Golc> PMID:32851726; Awat2<tm1.2Golc>/Y PMID:32851726
- Cidea (cell death-inducing DNA fragmentation factor, alpha subunit-like effector A): Cidea<tm1Pli>/Cidea<tm1Pli> PMID:24636991
- Scd1 (stearoyl-Coenzyme A desaturase 1): Scd1<ab-Xyk>/Scd1<ab-Xyk> PMID:15278437; Scd1<ab-2J>/Scd1<ab-2J> PMID:10854228
- Acer1 (alkaline ceramidase 1): Acer1<tm1a(EUCOMM)Wtsi>/Acer1<tm1a(EUCOMM)Wtsi> PMID:27126290

Further genes annotated to more specific terms (5):
- Plcd1 (phospholipase C, delta 1)
- Gjb6 (gap junction protein, beta 6)
- Hr (Hr, lysine demethylase and nuclear receptor corepressor)
- Far2 (fatty acyl CoA reductase 2)
- Fa2h (fatty acid 2-hydroxylase)
